# ceramide kinase activity

Organism: Macaca mulatta
Source: Gene Ontology annotations
Aspect: molecular function
Evidence codes: IBA biological aspect of ancestor; IEA electronic annotation

Catalysis of the reaction: an N-acylsphing-4-enine + ATP = ADP + an N-acylsphing-4-enine 1-phosphate + H+.

Genes annotated directly (2):
- AGK (acylglycerol kinase): enables, IBA; IEA
- CERK (ceramide kinase): enables, IEA; IBA

Identifier: GO:0001729
Parent terms: is a lipid kinase activity
